Organism: Homo sapiens
Source: Enrichr library GlyGen Glycosylated Proteins 2022
Set type: proteins carrying a glycan
Resource: https://www.glygen.org/

Genes (13):
- CP (ceruloplasmin)
- APOH (apolipoprotein H)
- TF (transferrin)
- CFH (complement factor H)
- HP (haptoglobin)
- APOD (apolipoprotein D)
- CLU (clusterin)
- PIGR (polymeric immunoglobulin receptor)
- SERPINA1 (serpin family A member 1)
- PTGDS (prostaglandin D2 synthase)
- KNG1 (kininogen 1)
- HPX (hemopexin)
- AHSG (alpha 2-HS glycoprotein)

Gene set: G31118FR
